Organism: Homo sapiens
Source: Enrichr library Virus-Host PPI P-HIPSTer 2020
Set type: human proteins that interact, or are predicted to interact, with a virus or viral protein
Resource: http://phipster.org/

Genes (43):
SNX6 VCP ACTN1 YWHAE CD55 NPM1 TP53 SFN TAP2 POU2F1 SQSTM1 YWHAQ HSPA4 APP BAG3 GSK3B STAT3 CUL1 ELAVL1 CDK2 FN1 CD8A GRB2 EGFR CUL3
CYC1 YWHAB CTNNB1 YWHAH PSMD1 HBM ING2 YWHAZ ESR1 BRCA1 PLS3 UBC HDAC1 CXADR SUMO2 TRIB3 YWHAG ALB

Gene list: Enterovirus B111 3D
